USP48 (Homo sapiens): relations recorded in MSigDB transcription factor motif sets

USP48 has its expression controlled by ATF1; ATF2; ATF3; ATF4; CREB1; E4F1; GTF3A; JUN; STAT5A; TCF3; TFDP1; TP53; ZBTB14; ZEB1.